# RNA polymerase II complex binding

Organism: Macaca mulatta
Source: Gene Ontology annotations
Aspect: molecular function
Evidence codes: IBA biological aspect of ancestor; IEA electronic annotation

Binding to an RNA polymerase II core enzyme, a multisubunit eukaryotic nuclear RNA polymerase typically composed of twelve subunits.

Genes annotated directly (1):
- ELP2 (elongator acetyltransferase complex subunit 2): contributes to, IEA

Genes annotated directly: enables, IEA; IBA (4):
RPRD1B, WAC, ELOF1, PCF11

Genes annotated directly: enables, IBA; IEA (4):
PAF1, UVSSA, RPRD1A, CDC73

Genes annotated directly: enables, IEA (15):
SMYD3, URI1, WDR43, GTF2B, DHX9, HNRNPU, CCAR2, WHR1, RTRAF, RECQL5, SMYD2, ZNF326, AGO1, GPN1, AGO2

Genes annotated directly: enables, IBA (4):
SUPT4H1 RPRD2 SCAF8 CTR9

Further genes annotated to more specific terms (25):
- TBP (TATA-box binding protein)
- DRAP1 (DR1 associated protein 1)
- CTDP1 (CTD phosphatase subunit 1)
- AR (androgen receptor)
- ERCC1 (ERCC excision repair 1, endonuclease non-catalytic subunit)
- LEO1 (RNA polymerase-associated protein LEO1)
- ESR1 (estrogen receptor 1)
- FBL (fibrillarin)
- TCF4 (transcription factor 4)
- SCAF4 (SR-related CTD associated factor 4)
- RTF1 (RTF1 homolog, Paf1/RNA polymerase II complex component)
- GTF2E2 (general transcription factor IIE subunit 2)
- TP53 (tumor protein p53)
- PCIF1 (phosphorylated CTD interacting factor 1)
- ERCC4 (ERCC excision repair 4, endonuclease catalytic subunit)
- GTF2A1 (general transcription factor IIA subunit 1)
- NOP58 (NOP58 ribonucleoprotein)
- FOXF2 (forkhead box F2)
- TAF1 (TATA-box binding protein associated factor 1)
- ZNHIT6 (zinc finger HIT-type containing 6)
- AHR (aryl hydrocarbon receptor)
- RUVBL1 (RuvB like AAA ATPase 1)
- TAF7 (TATA-box binding protein associated factor 7)
- GTF2A2 (general transcription factor IIA subunit 2)
- SCAF1 (SR-related CTD associated factor 1)

Identifier: GO:0000993
Synonyms: RNA polymerase II core binding; RNAP II core binding
Parent terms: is a RNA polymerase core enzyme binding
Child terms with annotated genes: RNA polymerase II general transcription initiation factor binding (21); RNA polymerase II C-terminal domain binding (10)
